microRNA set: VGLL3
Species: Homo sapiens
Database: miEAA, miRTarBase mature

microRNAs (17):
hsa-miR-1292-3p, hsa-miR-1324, hsa-miR-192-5p, hsa-miR-224-5p, hsa-miR-24-3p, hsa-miR-4252, hsa-miR-4293, hsa-miR-4509, hsa-miR-4744, hsa-miR-508-5p, hsa-miR-6512-3p, hsa-miR-6720-5p, hsa-miR-6782-3p, hsa-miR-6849-3p, hsa-miR-766-3p, hsa-miR-7703, hsa-miR-98-5p
